Organism: Homo sapiens
Source: DSigDB
Evidence: ChEMBL activity

Targets (5):
- CYP1A2 (cytochrome P450 family 1 subfamily A member 2)
- CYP2C19 (cytochrome P450 family 2 subfamily C member 19)
- CYP2C9 (cytochrome P450 family 2 subfamily C member 9)
- CYP2D6 (cytochrome P450 family 2 subfamily D member 6 (gene/pseudogene))
- CYP3A4 (cytochrome P450 family 3 subfamily A member 4)

Compound: floxuridine
